Set: Abnormal Placenta Morphology (MP:0001711)
Species: Mus musculus
Database: Enrichr library KOMP2 Mouse Phenotypes 2022
Set type: genes associated with a phenotype
Resource: https://www.mousephenotype.org/

Genes (65):
Tbx20, Cox7c, Maf, Cxadr, Dhcr7, Cacna1c, Wdfy3, Zwilch, Vcan, Tgfbr3, Sfmbt2, Ccbe1, Mab21l2, Nog, Vangl2, Dnmt3b, Ttc1, Faf2, Cxcr4, Top2b, Rb1cc1, Rgl1, Tgds, Nmnat2, Six1,
Slc12a5, Fgfr1op2, Hacd1, Lox, Anapc15, Eng, Ddx39a, Fgd5, Ror2, Cand1, S100a16, Ryk, Ssr1, Eef1d, Stag1, Ncor2, Stim1, Dsp, Fah, Tbx1, Pax6, Hmox1, Pdcd7, Slit2, Sptan1,
Tph2, Adamts6, Col27a1, Jun, Grhl2, Aff4, Arid3a, Tcf21, Bbs1, Ccdc25, Fhod3, Gne, Chrnd, Mllt10, Uggt1
